Organism: Mus musculus (genes given as human orthologs)
Source: Harmonizome dataset Allen Brain Atlas Adult Mouse Brain Tissue Gene Expression Profiles
Set type: tissue
Association: gene-tissue associations by differential expression of gene across tissues
Measurement: gene expression by in situ hybridization

High expression (421):
NDUFB9, SIPA1L2, SEMA3E, INA, CDH23, SPP1, COX14, CLCA2, OSBPL5, THY1, IRX2, ATP1B1, CCDC124, GFOD1, NAPB, SRGAP3, LRP11, CARMIL2, HSD17B7, BRMS1L, FGFR1, TOR1AIP2, VPS52, PCMTD1, GLCCI1,
MGAT5, RAB30, COX4I1, GLS, CISH, ITGB5, VGF, ACRBP, SUCLG1, ELMO1, HECW1, EFR3A, RGS6, TSSK4, FABP3, CRTAC1, SCG3, ABHD6, TSFM, IRX1, CDK14, ARMH4, LONP1, WDTC1, APBA1,
RNF208, SDCBP, LDLRAP1, FAM163A, ST3GAL1, ZNF384, A1BG, ST6GALNAC4, TLE5, NEU2, IL1RAPL2, RTN2, MRPL45, EFR3B, TAS2R7, PDGFRL, DEPTOR, TTC9, C10orf88, CNTNAP4, GMPS, CCNH, ERMP1, CHRM2, CABP7,
IQCJ, VPS37A, SLC25A3, LYNX1, TMCC2, USP48, MNS1, NAPG, ALLC, SDHA, KLHL42, ATP6V1A, AP3S2, B3GAT3, ADAMTS2, PDHB, MRPL43, ARHGEF10L, CACNG1, RNF152, COX7B, ROPN1L, PSMD14, PPP4R1, COTL1,
CAPNS1, KLHDC3, MCM3, ST3GAL3, AMBN, NR1H4, PFKFB2, SERPINB8, FEZ2, CYCS, MAP1LC3B, SPTLC3, C11orf87, ANXA4, TAGLN3, FSTL1, MARK4, CREBZF, STK39, CDH7, MAPK13, MYOM3, SPMIP9, PNPO, GLP1R,
DIXDC1, SNAP91, MRAP2, SUPT16H, COQ7, ATP6V1B2, CSDC2, SLC36A4, RORC, PLEKHF2, PKNOX1, BCAS3, CLTC, TMX2, LAMA1, CDAN1, FAM124B, EMC9, POU2AF3, DIP2C, ANXA5, SPNS2, CS, COX5A, ATP5IF1,
SOWAHB, EEF1D, PGGHG, PLGRKT, AGAP3, MRPL35, NRIP2, ABHD12, TOM1L2, RABEPK, EMD, CAPN1, TMED4, PHF20, PANX2, SYTL4, VSNL1, MAPK8IP2, HMGA1, DNLZ, ARL4C, TLE2, COL27A1, TMEM127, GOT1,
P2RX2, ALOX5, ILRUN, PAICS, DNAJA2, GGACT, TUBGCP6, FNDC10, KIF5A, AIG1, HAPLN4, TNN, STXBP1, GPRC5B, MAP1A, ALDH16A1, NAP1L2, RAF1, TLL1, SRXN1, LPCAT1, MRPL48, UTRN, PIK3R4, PAK1,
SEMA6D, SLC27A4, OSBPL6, TXNL4A, PAFAH1B1, TCF12, IDH3A, CA13, CHCHD3, ATP5PB, CHAF1A, ABCA7, CRHR1, SLC2A6, BLOC1S4, INTS1, INTS3, FUNDC2, TRAPPC2, MCRIP1, KIF26B, HIF3A, NRSN1, SEC24A, STK11IP,
SNRPD2, ZNF106, C1orf74, FH, ZHX1, GASK1A, NDUFS1, MUS81, PLD1, BBS5, BAP1, PDE6C, IL11RA, ZNF521, EPHB3, CDK16, DLL1, QPRT, PEX14, STK3, CDC42BPG, PCDHB16, RAB29, ZCCHC17, DPP8,
ATP6V0A1, NANOG, FBXO3, CHRNE, GNAT2, TMEM50B, ABCF2, DGUOK, WDR74, CCDC127, NEFL, COQ5, KCNC4, NCAPH2, CLRN3, SEC16B, RNF115, AGAP1, SLC25A5, PFDN4, RAMAC, SOCS5, TRNP1, SHCBP1, RRAGB,
EIF2B3, ABRAXAS2, FIS1, GPR137, ATP5PF, FIBIN, MAPK9, PCBP3, ZNF385B, SNX3, TSLIG3C, CCNE1, TBXAS1, RPGRIP1L, GLRB, NDST4, KANK4, ANKRD35, VSTM4, GALNTL5, PDE8A, CTIF, PHB2, EFNB1, RHOV,
IFNK, BPIFB1, ABRA, OASL, SNX14, MPP4, MAP3K9, PTCHD1, GPHA2, PRSS56, LRSAM1, CCDC8, CEP170B, CPLX1, ALMS1, DGKQ, ETV6, ATP8A2, USP39, CCT7, MYO1A, DNA2, PPCDC, TONSL, FCF1,
GHRHR, HSPA4, DPYSL4, FAM78B, PGAM1, PACSIN2, CDK2AP1, PHACTR3, TAS1R1, POP5, MED27, BRSK1, KLHDC8A, OGDH, SERPINA1, PCNP, HMCES, TRIP11, PABPC5, PAQR8, GGCT, ZNF217, RPL37, NAB1, RASGRF1,
CKB, SCN1B, ADRA2A, SLC5A1, BEND5, PEX5, RCHY1, ACBD4, HGSNAT, TCF19, MCM2, CD72, EMC6, DDT, PPP2R5B, TMEM184B, OTOR, SEPTIN3, MBNL2, HDAC4, MKKS, DNAJC5G, CA3, ADORA1, ATAD3A,
CKAP5, MAB21L3, PSMG2, NDRG3, AK4, NUP210, MKRN3, MAP3K10, A1CF, AGFG2, SCYL1, ZNF764, FASTKD4, INSL6, ESRRG, SNPH, SPCS1, LMNA, FHIP2A, CASP2, EIF4G3, YPEL4, SPTB, MPND, GPATCH8,
EIF2AK1, VAPA, CNBD2, BRCA2, SF3B2, EIF2B4, HOXA4, FGD5, MSTO1, NME5, AIFM3, ZSCAN29, EMILIN2, ORAI1, GRHPR, NRIP3, WDR72, PDCD6, UBE2V1, ATMIN, PPP1R3D

Low expression (460):
LYG2, GKN1, KCNK5, RBPMS, SCUBE2, PTER, SRA1, MROH9, PRSS46P, DNAH10, BMP2K, PCGF5, PLPP5, MAP3K14, SIRPA, PGM5, DRP2, CCDC73, HNRNPA2B1, DLC1, S100A13, CUX2, GNAI1, CALB1, DNAAF3,
ASIC2, DNAAF19, SCUBE1, BAG4, PWWP3B, CCDC175, OPN1SW, CNTN5, TAS2R31, STAG3, RCCD1, LTBR, ADAM21, TERF2, MAN1A1, GDA, ADAM12, OAS3, FXN, INPP5D, TNFRSF18, IL1RAP, CAMK1, CNBP, RUMY1,
B9D1, TMEM8B, PFKFB4, RAB3C, PCDHGA9, GPRASP1, PTPRK, IL7R, ASTN2, SAXO2, VWA5B1, POLR1F, AP1S2, SPZ1, TTC28, ANG, ZNF580, MRAS, APOA1, GAS7, TSNAXIP1, KLRG2, CDH4, DRC5, CELF5,
SAMD14, PRKCG, MPP2, DHRS7B, AJAP1, PFKFB1, RCAN1, TRIM40, TMEM213, JADE3, RGR, ZMYND10, IL9R, RTN4RL2, COL4A1, OR52J3, MID1, QTRT2, RMDN3, PCDHA13, GFER, PXDN, CDH19, LEPR, HRH3,
ZDHHC2, TMEM263, RO60, PCDH20, TMOD4, GALNT13, LYPD6, GRIA2, GNRH1, SPHKAP, GEMIN8, DNAH5, CFAP184, FADS2, ID4, APOH, CRYBG1, ZDHHC17, INF2, ITGBL1, TPM3, SLITRK1, NR4A3, CHMP6, LIAT1,
TREX2, MAN2A2, PPP6R1, GAL3ST2, PCDHGA5, SIX6, CDC40, CTNNB1, PCDHGA4, AFAP1, FAM228B, TMEM42, HEY2, PCDHGA12, DOT1L, MET, CACNA1G, BRINP2, CA7, ZPBP, ANKRD45, DTX3, LRATD1, ZNF335, VRK1,
MYBPC3, EYA2, NELL1, MMP16, GRIA1, MMD2, CEP57, WNK4, NPM3, PNMA3, FRAT2, CYP8B1, EIF2A, CHD1, CLSTN2, LGALS4, SRSF7, AMDHD1, MRPL38, OR14J1, SLC26A9, PTCHD3, TTPAL, MINDY4, DHTKD1,
HK2, ZNF365, EEF2KMT, CELF3, CNKSR1, FSTL4, SLC2A9, ACAP3, LILRA5, KCNK4, MYCL, CDIN1, CA11, ST8SIA2, FCGR1A, OXT, MAB21L4, ODF1, SLC15A5, GSTK1, ACTN1, LIMD2, ZMAT1, CEP57L1, SHISA7,
GPD2, ZC3H3, AKAP7, TBCCD1, RIMS3, KHDRBS2, SHROOM4, CALHM6, MYBPC1, TMEM63C, KCTD13, PAWR, SRSF11, SHISAL1, PLAC8L1, GSTCD, RAB8B, ELFN1, KIRREL3, UGT2B7, OR5AR1, MNMIP1, EQTN, CTNND2, PDE8B,
HERC6, RGS13, SF3B1, SMO, GNB4, NR2F1, SYT10, ORAI3, LAMC1, KIF16B, GKN2, FOXP4, GABRG2, MSRB3, PPP1R16B, TEX56P, GPBP1, TNFRSF1A, TRIM45, DLG2, NECAB1, LOC101928761, LINGO3, EXOC3L4, IFT57,
UGT1A1, CEP295NL, GAD1, BEND7, ACOT1, SH3TC2, ECRG4, ANKMY1, SEPTIN9, PCDHGB1, CCND2, IER5L, PLXDC2, MICAL2, ADGRL3, FOXC1, SYNGAP1, TMEM91, CNPPD1, THOC1, FYRD1, H2BC17, ELOVL7, APBB1IP, PCDHGB4,
POR, SMAD2, PLCB1, PCGF2, ERO1B, SLC25A14, TMEM215, FKBP5, ATAD5, SESN3, BPIFC, PHC3, SUSD4, TNC, AP4S1, FBXL14, ATL2, TMIE, ASIC1, TAC1, ANKRD26, MCUB, PSME2, TDRD6, COX18,
TBC1D22B, NEK6, ENDOG, ARHGAP33, PCDH8, DZIP1L, TM4SF1, CSRNP3, SAXO6, MTR, TRIM65, SKA1, LGSN, FBXO47, TMOD1, RDM1, THSD7A, TET1, PPP1R3G, AGER, STAC, ATXN3, ECHDC2, MFAP5, STK32C,
SLC46A1, CYP4A11, GFRA2, DEFB116, BMPER, C19orf67, TMEM202, ATXN1, ADAMTS13, ARHGEF17, DNAI1, SLC5A7, WWC2, RBM34, UBTD1, RBM22, KIRREL1, DUSP9, CRTC1, PIGA, CBLN1, DGKH, LPCAT2, TBPL2, TMEM38A,
LARGE1, CPNE4, MYSM1, SELENBP1, GNA12, PLA2G4D, C3orf70, SYT14, GAD2, IL4R, ICAM5, CADPS2, SERP2, MSC, NUP35, NNMT, CGREF1, OR6F1, GSE1, SPATS2L, LHX2, KREMEN2, GPR161, SEZ6L, MAN2B1,
COCH, CALML5, MAGI2, HOXD12, SORCS2, GLOD5, ADCY2, INS, LIN54, TUB, SNX18, GORASP1, VASN, ADGRA1, WSCD2, USP30, TET3, POLE, ELMO2, MBD3, PRAG1, NEO1, MMD, PLEKHH2, MSN,
H2AC4, LRIG3, PCK2, NINJ1, NEU3, KCNIP2, SLC37A1, SERTAD3, AQP1, IKZF4, ZMYM6, INSM1, IGFBPL1, CIDEA, NWD1, BRINP1, RGL2, UMODL1, GALR3, DAB2, PABPN1L, DNAI3, CPB1, IL36B, TMEM212,
ASIC4, MTDH, PKD2, GNAI2, SYNE4, NSMCE3, CIB1, PEA15, FXYD7, CACNG8, RPS16, TEN1, GPR162, RAPGEFL1, PHF3, SPOCK3, ZNF729, TNMD, SLC19A3, DDOST, GADD45G, FBXO22, LSM6, GPR63, PNISR,
CENPK, TREM2, BCAR3, SIX2, SOX30, OGFRL1, FXYD6, STK17B, GAP43, KLK8

Gene list: mantle zone of r3BM
